# KXD1

Organism: Homo sapiens
Source: Harmonizome dataset Pathway Commons Protein-Protein Interactions
Set type: interacting protein
Association: protein-protein associations from low-throughput or high-throughput protein-protein interaction data
Measurement: association by data aggregation

KxDL motif containing 1.  (NCBI Entrez Gene Database, 79036)

Genes (30):
- APPL1 (adaptor protein, phosphotyrosine interacting with PH domain and leucine zipper 1)
- CCDC33 (coiled-coil domain containing 33)
- CEP170P1 (centrosomal protein 170 pseudogene 1)
- CEP19 (centrosomal protein 19)
- CEP63 (centrosomal protein 63)
- ELOA2 (elongin A2)
- EWSR1 (EWS RNA binding protein 1)
- EXOC7 (exocyst complex component 7)
- FXR2 (FMR1 autosomal homolog 2)
- GABARAPL1 (GABA type A receptor associated protein like 1)
- IFT20 (intraflagellar transport 20)
- ING5 (inhibitor of growth family member 5)
- ITSN2 (intersectin 2)
- KRT81 (keratin 81)
- LMO3 (LIM domain only 3)
- LNX1 (ligand of numb-protein X 1)
- MAP1LC3B (microtubule associated protein 1 light chain 3 beta)
- MCRS1 (microspherule protein 1)
- MOB1A (MOB kinase activator 1A)
- NIF3L1 (NGG1 interacting factor 3 like 1)
- NRF1 (nuclear respiratory factor 1)
- NUDT18 (nudix hydrolase 18)
- RABGEF1 (RAB guanine nucleotide exchange factor 1)
- RNF183 (ring finger protein 183)
- STX11 (syntaxin 11)
- TPM1 (tropomyosin 1)
- TPM3 (tropomyosin 3)
- UTP6 (UTP6 small subunit processome component)
- ZBTB25 (zinc finger and BTB domain containing 25)
- ZC4H2 (zinc finger C4H2-type containing)

Link: http://www.ncbi.nlm.nih.gov/gene/79036
